Organism: Homo sapiens
Source: miEAA, NPInter precursor

microRNAs (1):
hsa-mir-29c

microRNA set: RP11-159D12.2
